# Vitiligo

Organism: Homo sapiens
Source: Harmonizome dataset DISEASES Text-mining Gene-Disease Association Evidence Scores 2025
Set type: disease
Association: gene-disease associations from automated text-mining of biomedical literature
Measurement: association by text-mining

A disorder consisting of areas of macular depigmentation, commonly on extensor aspects of extremities, on the face or neck, and in skin folds. Age of onset is often in young adulthood and the condition tends to progress gradually with lesions enlarging and extending until a quiescent state is reached. (Experimental Factor Ontology, EFO_0004208)

Genes (763):
TYR PMEL CD8A TYRP1 DCT MITF CTLA4 CD4 IFNG AIRE NLRP1 MC1R IL17A PTPN22 IL2 TNF PDCD1 CD274 POMC CXCR3 CXCL10 NUDT10 CXCL9 FOXP3 IL6
TG TPO IL1B JAK1 IL10 IFNA1 IL15 IL4 IL22 KITLG HLA-DRB1 GZMB ITGAE HLA-A TNFRSF10A JAK3 CD28 MLANA CD80 CD69 TGFB1 IL1A CSF2 ITGA1 CXCL8
TYK2 BRAF PRF1 KIT SOX10 HLA-DQA1 IKZF4 STAT1 TNFRSF25 IL2RA OCA2 BACH2 IL13 IL18 UBASH3A INS CCR6 JAK2 PDCD1LG2 GAD2 CXCL16 HLA-B CD86 CASP1 RNASET2
IFIH1 GPX8 CCR7 COL17A1 IL7 IL5 GPX6 GPX5 FOXD3 GPX7 IFNA2 LAG3 GPX2 CCRL2 IL17F GPX3 CXCL11 FGF2 IL2RB CD19 KLRK1 MCHR1 HMOX1 STAT3 IL31
FLG NLRP3 HLA-C NLRC4 HLA-DQB1 CCL22 AKT1 CD40 TP53 IFNB1 ICAM1 LRR1 FLG2 IL7R HSPA4 TOR1A STAT4 ASIP TBX21 SELL CXCR6 XBP1 IL33 DST MAGEA3
EDN1 NFE2L2 TNFRSF9 ICOS TLR7 IFNA17 ITGAX TSHR PTPRC NFKB1 CTAG1B SMOC2 NOD2 CTNNB1 CD27 NLRP5 PIK3CD ALB HAVCR2 PIK3CB AIM2 IL23R CREB1 PIK3CG IFNA4
CRP LRBA FCGR3B SLC24A5 PXDNL PXDN FCGR3A PIK3CA IFNA13 IFNA21 IFNA6 AHR C1QTNF6 IFNA8 SH2B3 IFNA14 IFNA16 SLC25A25 IFNA5 IFNA10 CCL20 TSLP IFNW1 IFNA7 CDH1
SLC45A2 BCL2 HLA-DQA2 FASLG CD276 KRT14 LPP PTPRN TNFRSF4 CCL5 IL9 NCAM1 TLR4 TLR9 GPT TXNDC5 AQP3 CAMP IL15RA RAG1 DDR1 MTOR CD40LG TLR2 IDO1
PAX3 ZMIZ1 ACTB CD1C EOMES RERE CCL2 S1PR1 RAB27A KCNRG CD44 CASP3 SLC30A10 PTGS2 C1orf141 CALR TXN TRPM1 SLC30A8 TAC1 TLR3 TGM2 ATP5PO EDN3 PYDC1
TNFAIP3 EGFR ZNF683 TICAM1 ACE CARD8 CASP5 GPR143 FGF7 CCL17 KEAP1 GAPDH DDC HMGB1 ITGAM STAT5B IL19 KLRG1 MMP9 JUN IL17RA STX17 PDILT TNFRSF18 COMT
ADAMTSL5 NQO1 NRAS TNFRSF1A IVL CCR5 SEPTIN4 FN1 NLRP12 TBP MYO5A IFNAR1 CD1D MIF IL1R1 UVRAG CD1B CD1E TRIM21 CIITA IL26 WDR11 GAGE10 CD1A TGM4
GATA3 TRPM2 NLRP6 DSG1 IGF1 TH ELN ATP4A MEFV FBXO11 IRF4 TNFSF13B PDE4A PRKACG IFNGR1 IDO2 IL3 CLNK PRKACA PSMB8 ZAP70 ENTPD1 CCL27 CCL19 PRKACB
IRF1 EDNRB NELFCD MAF CXCL12 NLRP7 CSK ATP12A PTH CD247 TIGIT CSF3 STAT5A IL4R TNFSF4 ERBB2 PTPN2 NPY CD52 STAT2 SIRT1 SYK GPNMB MYD88 STAT6
NOD1 EGF CXCR5 CASP7 TNFRSF13B CD207 NGF CRH SRC DSG3 IL24 GSK3B PIK3C3 EGLN2 SOX9 LTA IL2RG NAIP GNLY ACKR2 ECM1 CCR8 KRT10 CDKN2A ACKR4
MAGEB2 CYP1A1 CYCS LEF1 HLA-DRA TOX PRDM1 BPIFB1 PRL MLPH CD68 DKK1 CARD9 PTEN SOCS1 BTLA CCR10 CLEC11A OPN3 IL20RB IL1RN ULBP3 PAH DEAF1 AZGP1
CDK4 HGF CXCL13 BLOC1S5 CCL4 RAG2 CD34 KRT16 NLRP10 GSDMD MAGEA1 PYCARD MIA ANXA5 PPARG S100A7 AMPH IRF3 GZMA RAB38 MAGEA12 TPX2 SOD2 IL21R ARMC9
TNFRSF13C S100B CARD14 KRT15 CCL21 CD83 KLRC1 DEFB103A IL20RA IL12RB1 PTPN11 LAMP1 CXCL1 SPATA2L RPS26 GAST CASP8 MPO MMP1 LYST TNFRSF8 CD2 PRTN3 BAX CXCR4
LITAFD MX1 VCAM1 LGI1 TCHH BATF3 CCL3 IFNGR2 ACHE MAPK3 TSBP1 BTNL2 IFI30 LCK EIF2AK3 CASP9 GCLM CD58 BTK CGAS GSR CR2 MICB MC5R ERAP2
IFNE IL6R ESR1 KLRD1 GCLC CLEC16A CD38 IL22RA1 NLRP4 CD163 HIF1A MAPK8 HLA-E PSMB9 C4A CD5 CD70 CYP1A2 RUNX3 CLTA RORC NFKBIA IL10RB TLR5 IL23A
TRAF3IP2 HLA-DPB1 NF1 IFNK KLRB1 ATXN2 FOXO3 PPBP KLF2 BCL2L1 IL18R1 TCF7 IL12RB2 HLA-G MFSD12 B2M IFNAR2 BIN1 FOXP1 CYP27B1 IRF8 MMP2 CLEC4C LOC102723996 ALK
GSTM1 NRROS DOCK8 SIRT3 FAS MYC MTHFR NT5E ATG5 SELE CD226 PPIG F2 IRF5 FCRL3 MMP3 TRPV1 IL36R MOG ATM TLR1 CDSN NLRC5 TNFSF11 TBL1X
ISG15 MAOA DNAL1 CBLIF IFNL1 HP CCL18 NKTR IFNLR1 ERAP1 FCGR2B SSB TLR8 ITGAL CKMT2 CKMT1B HSP90AB1 DEFB4A FOS SLC29A3 FGF10 IL38 CKB PDGFRA CKM
MAVS PNPT1 REN CD200 IKZF1 CSNK1G3 CD3D DCLRE1C FGF5 SP100 TNFSF9 RBP3 CD7 TRAF6 CXCL2 DDX6 TNIP1 IL31RA TBK1 GABPB2 ENO1 EDAR FCGR2A HSP90AA1 MAGED4
CLEC2B RALY LGI3 CCK FGF9 KRTAP10-11 PLCG2 PSTPIP1 BCR KRT5 IRF7 CCR2 DPP9 IL32 KLRC4 KRT1 GPT2 IL17C CNTNAP2 NR1H3 ATG12 MAGED4B CD3G ERN1 GAD1
CCN3 ATG16L1 CDK5RAP1 FLT3LG CD101 IL10RA EIF2AK2 C3 SUOX FGF3 IL17RC NR4A1 GNAQ DPP8 RIPK1 PECAM1 NTRK1 IL36RN LGALS9 FGF22 TERT FGF6 NFKB2 IFI27 FGF8
DEFB1 FGF20 CYP3A4 ITK HMGCR XCL1 TGFBR2 ATG7 NCR1 GNA11 FGF16 FGF18 FGF4 IGFBP7 IGLON5 ICOSLG MUSK TTN FGF17 PPARGC1A SLC44A4 AOC3 LGALS9B BATF CXCL5
IL36G CXCR2 RIPK2 LGALS9C GAGE12H COL6A5 H2BC21 HSP90B1 NFATC1 MISP3 GSTP1 BCHE USP18 CLEC7A SEPSECS TOB2 IL3RA RO60 IL11 SERPINB9 MBP CYP11A1 TNFSF10 IFITM1 PCNA
TNFRSF10B CARD18 F3 B3GAT1 DNAH8 GPX4 XDH CCND1 REL FOXO1 TRAF1 GSDMB TGFB2 CD8B GLB1 ETS1 SH2D1A CYP21A2 SOX1 NGFR RELA MPPE1 TRMU PMCH APAF1
CD160 ASMT NFE2 ATF6 TGFA ATP7A ZNHIT2 ADA S100A12 DDX53 SAMHD1 KRAS ADRB2 ADAR CUL3 CCL11 CD244 ABL1 HPGDS MISP THPO STING1 BCL2L11 TFRC IRAK1
IRF9 PTK2 GC CARD11 RORA AQP12A KRT17 LRTOMT BECN1 VIP IL16 EPO FOXN1 TPH1 LEP HNF4A GSDMA CDH17 IKBKB LILRB1 KRT2 ZC2HC1A PARP1 CTCF NEK7
ERVW-1 KIR2DL1 IKBKG CASR TMX4 SPP1 SOX5 FCER1A SQSTM1 POSTN TNFSF18 IL18RAP G6PD
